# Zellweger-Like Syndrome

Organism: Homo sapiens
Source: Harmonizome dataset DisGeNET Gene-Disease Associations
Set type: disease
Association: gene-disease associations curated from genetic association studies
Measurement: genetic association by data aggregation from genome-wide association and other genetic association studies

Genes (13):
PEX19 PEX3 PEX12 PEX14 PEX2 PEX6 PEX26 PEX1 PEX10 HSD17B4 PEX13 ABCD3 PEX16

Link: https://www.disgenet.org/browser/0/1/0/C0751594
